Gene list: Conduct Disorder
Species: Homo sapiens
Database: Enrichr library PhenGenI Association 2021
Set type: genes mapped to variants associated with a trait
Resource: https://www.ncbi.nlm.nih.gov/gap/phegeni

Genes (102):
FAM201B LOC100506974 HRAT17 C1QTNF7 ST6GALNAC2P1 LIG4 SELPLG BIRC5 KIRREL3 ACTBP8 CC2D2A HAPSTR1 RPS26P6 RPS14P9 GTF3AP4 MTNR1B RPS3AP1 ERCC4 PDE10A SUGCT SLC25A5P2 EMX2 C5orf15 ZBTB16 SLC27A3
FCRL5 KLF6 KCNA1 RPS15AP34 MROH7 RPS24P4 FECHP1 OR7H2P RPL37P10 NR2F2-AS1 DMAC1 LINC00924 RPS3AP42 INHBA KIAA2012 ZMIZ1-AS1 PKD1L3 MATN1 RIT2 LINC01947 MIR1289-2 LOC101927967 CYCSP52 RBFOX1 SYT4
FAM149B1P1 NBAS RPL31P55 CDC42EP3 ADH1B YWHAZ LINC02089 MYRFL ADAM24P SLC7A2 CDH11 HNRNPA1P57 ZNF827 PKD1L2 RAB11FIP2 LOC101927062 NRXN1 RPS2P48 LINC00595 MFHAS1 SLC6A1 ADH1C NALF1-IT1 PGBD5 LDHAP3
PLUT GPR39 RIT1 LINC00331 RNF150 NOAZFP ATP8B1 PTPRD LOC729224 RPLP0P9 HSPD1P8 RGL1 TOX2 KCNA5 GATAD2B ARHGAP22 PTPRU CWC15 PITRM1-AS1 ST13P11 LINC00320 PPM1K PIRAT1 MIR548AD MROH7-TTC4
PAWR PDCD6IP
